GO term: heme catabolic process
Species: Xenopus laevis
Database: Gene Ontology annotations
Description: The chemical reactions and pathways resulting in the breakdown of heme, any compound of iron complexed in a porphyrin (tetrapyrrole) ring.
Identifier: GO:0042167
Synonyms: haem catabolic process; haem catabolism; heme breakdown; heme catabolism; heme degradation
Parent terms: is a porphyrin-containing compound catabolic process; is a heme metabolic process; is a pigment catabolic process
Aspect: biological process
Evidence codes: IEA electronic annotation

Genes annotated directly (1):
- blvra.L (biliverdin reductase A L homeolog): acts upstream of or within, IEA
